Phenotype: increased rate of actomyosin contractile ring contraction
Species: Schizosaccharomyces pombe
Database: PomBase single-locus phenotype annotations
Description: A cellular process phenotype observed in the vegetative growth phase of the life cycle in which the rate, or speed, of actomyosin contractile ring contraction is increased. Contractile ring contraction is the part of cytokinesis in which the actomyosin contractile ring constricts.
Identifier: FYPO:0006897
Synonyms: increased rate of actomyosin contractile ring constriction; increased rate of actomyosin contractile ring contraction during vegetative growth; increased rate of contractile ring contraction; increased rate of cytokinetic contractile ring contraction; increased rate of mitotic actomyosin contractile ring contraction; increased rate of mitotic contractile ring contraction
Parent terms: is a abnormal actomyosin contractile ring contraction; is a increased rate of cytokinesis
Child terms with annotated genes: premature actomyosin contractile ring contraction with increased contraction rate (1)

Genes whose perturbation gives this phenotype (4):
- cdc15 (F-BAR domain protein Cdc15): cdc15-22A (amino_acid_mutation, Not assayed or wild type, microscopy) PMID:32101481
- mid1 (anillin-related medial ring protein Mid1): mid1delta (deletion, microscopy) PMID:33496728
- mto1 (gamma tubulin complex linker Mto1): mto1delta (deletion, microscopy) PMID:36980258
- pkd2 (plasma membrane TRP-like calcium ion channel Pkd2): pkd2+ (wild_type, Knockdown, microscopy) PMID:31116668

Further genes annotated to more specific terms (1):
aip1
